Organism: Mus musculus
Source: miEAA, miRBase Seed family mature

microRNAs (1):
mmu-miR-1264-5p

microRNA set: GGUCCUC
